Organism: Homo sapiens
Source: miEAA, miRBase Seed family mature

microRNAs (2):
hsa-miR-378j hsa-miR-6839-5p

microRNA set: CUGGAUU
